Kinase: SGK2 (serum/glucocorticoid regulated kinase 2)
Species: Homo sapiens
Database: PTMsigDB
Category: kinase substrate sites from in vitro kinase-to-phosphosite screens

Substrates and sites (60):
- ACOT1 (acyl-CoA thioesterase 1): T56
- ACTN4 (actinin alpha 4): T69
- AGPS (alkylglycerone phosphate synthase): S65
- ANXA5 (annexin A5): T8
- ARFGAP3 (ARF GTPase activating protein 3): S323
- CAPN2 (calpain 2): T464
- CAST (calpastatin): S449
- CCDC6 (coiled-coil domain containing 6): S351
- CCDC88C (coiled-coil and HOOK domain protein 88C): S51
- CEP170 (centrosomal protein 170): S881
- CHERP (calcium homeostasis endoplasmic reticulum protein): S815; S904
- DDX10 (DEAD-box helicase 10): S831
- DDX17 (DEAD-box helicase 17): S492
- DHX36 (DEAH-box helicase 36): S167
- DNAAF2 (dynein axonemal assembly factor 2): S725
- EIF4B (eukaryotic translation initiation factor 4B): T205
- FKBP15 (FKBP prolyl isomerase family member 15): S1152
- FLNA (filamin A): S2144
- FNBP1 (formin binding protein 1): S431
- GOLGA4 (golgin A4): T43
- GTF2F1 (general transcription factor IIF subunit 1): T156
- GTF3C1 (general transcription factor IIIC subunit 1): S1865
- HSPA4 (heat shock protein family A (Hsp70) member 4): S76
- ITSN1 (intersectin 1): S278
- JPT1 (Jupiter microtubule associated homolog 1): S42
- KIF4A (kinesin family member 4A): S801
- KPNA2 (karyopherin subunit alpha 2): S55
- LSR (lipolysis stimulated lipoprotein receptor): S276
- METTL1 (methyltransferase 1, tRNA methylguanosine): S27
- METTL3 (methyltransferase 3, N6-adenosine-methyltransferase complex catalytic subunit): S219
- MORC2 (MORC family CW-type zinc finger 2): S677
- NASP (nuclear autoantigenic sperm protein): T636
- NDRG1 (N-myc downstream regulated 1): S249; T294
- NDRG3 (NDRG family member 3): T240
- NEK9 (NIMA related kinase 9): T333
- OSTF1 (osteoclast stimulating factor 1): S202
- PARD3 (par-3 family cell polarity regulator): S837
- PAWR (pro-apoptotic WT1 regulator): S162; T163
- PFKP (phosphofructokinase, platelet): S386
- PHGDH (phosphoglycerate dehydrogenase): T78
- PIKFYVE (phosphoinositide kinase, FYVE-type zinc finger containing): S307
- POLR2M (RNA polymerase II subunit M): S179
- PPP1R12A (protein phosphatase 1 regulatory subunit 12A): T637
- PRRC2A (proline rich coiled-coil 2A): S456
- PRRC2C (proline rich coiled-coil 2C): S799
- Q16637-4: S31
- RACGAP1 (Rac GTPase activating protein 1): T249
- RANBP3 (RAN binding protein 3): S57
- RPS27A (ribosomal protein S27a): S57
- RPS4X (ribosomal protein S4 X-linked): S204
- SERBP1 (SERPINE1 mRNA binding protein 1): S243
- SLK (STE20 like kinase): S341
- SPEN (spen family transcriptional repressor): S1268
- SQSTM1 (sequestosome 1): S28
- SRPK1 (SRSF protein kinase 1): S35
- SRSF6 (serine and arginine rich splicing factor 6): S297
- TCF3 (transcription factor 3): S530
- TNS1 (tensin 1): S621
- TUFM (Tu translation elongation factor, mitochondrial): T107
- ZFC3H1 (zinc finger C3H1-type containing): S42
